Organism: Gallus gallus
Source: Gene Ontology annotations
Aspect: molecular function
Evidence codes: IBA biological aspect of ancestor; IEA electronic annotation

Genes annotated directly (5):
- ITPR1: enables, IEA; IBA
- ITPR2: enables, IEA; IBA
- ITPR3: enables, IEA; IBA
- PLCL2 (phospholipase C like 2): enables, IEA
- TRPC7 (transient receptor potential cation channel subfamily C member 7): enables, IBA

Genes annotated directly: enables, IBA; IEA (4):
TRPC3, TRPC4, TRPC5, TRPC6

GO term: inositol 1,4,5 trisphosphate binding
Binding to inositol 1,4,5 trisphosphate.
Identifier: GO:0070679
Synonyms: InsP3 binding; IP3 binding
Parent terms: is a anion binding; is a alcohol binding
